diuron
Homo sapiens, DSigDB

Evidence: PubChem bioassay activity

Targets (1):
- AHR (aryl hydrocarbon receptor): AhR Potency (uM) 22.8175 uM; Potency 26.6032 uM; AhR Potency (uM) 30.5444 uM; Potency 48.4096 uM
